Organism: Sus scrofa
Source: Gene Ontology annotations
Aspect: biological process
Evidence codes: IEA electronic annotation

Genes annotated directly (1):
- OTC (ornithine transcarbamylase): involved in, IEA

GO term: L-ornithine catabolic process
The chemical reactions and pathways resulting in the breakdown of L-ornithine.
Identifier: GO:0006593
Synonyms: ornithine breakdown; ornithine catabolism; ornithine degradation
Parent terms: is a ornithine metabolic process; is a amino acid catabolic process; is a non-proteinogenic amino acid catabolic process
